Transcription factor: ZNF383 (zinc finger protein 383)
Species: Homo sapiens
Database: ChEA3 tissue library, breast
Content: genes co-expressed with the factor in samples of this tissue

Co-expressed genes (300):
CA5A, SLC35E3, ZNF506, LRRC57, ZNF793, RPS6KA5, RP11-111M22.2, ZNF891, ZNF829, CHST12, RP11-307A17.2, MORN3, ZNF554, MTO1, ZNF674, ZNF713, HINFP, NMNAT1, C2orf92, SAG, AP4S1, DRAXIN, TRMT9B, MCF2L2, C2orf81,
METTL2B, RP11-169L17.3, NPFFR1, RNF125, CYB5R5, ACBD7, OLA1P3, TMEM236, HYKK, OR7D2, CRYBB2P1, ZNF445, C5AR2, ZNF850, ZNF556, GPR82, ZNF665, CYP3A5, TCEANC2, CHST6, GABPB2, PPP5D1P, RP11-455G16.1, ASPA, GALR1,
ZBTB8B, CSPG4P12, DAPK2, TOGARAM2, HELB, ZNF766, ZKSCAN3, SCAI, WDR31, KLRD1, TCF23, KIR3DX1, DNAL1, GTF2IRD2, ATP1A4, NANOG, C4orf36, ZNF154, ZNF844, EFCAB11, RASEF, SLC26A8, ASB3, AC156455.2, ACOT11,
ZNF347, GEMIN6, IDO2, FBXO48, KLHL33, ZNF283, IZUMO1, MPLKIP, TMEM192, TMEM212, SEC14L6, RILPL2, YIPF4, SLC4A5, CCDC30, RP11-2I17.1, NIBAN3, TSLIG3C, ZBTB8A, FGF13, UQCRHL, TMEM116, DACT3, ABHD1, ZNF345,
EYS, ZNF716, LYRM7, RP11-74M13.4, RP5-1000K24.2, CCDC125, ASB18, ZNF562, ZNF70, CRPPA, ZBTB25, SLC7A14, RAD51D, SLC27A5, SLC25A16, ALG11, GSG1, AC016712.1, ABRAXAS1, ATXN3, PLCXD1, CHRNA7, ZNF774, CTD-2521M24.4, AICDA,
FAM221A, SULT1B1, SLFN12L, ZNF483, KPNA5, PKD1L2, CCDC122, CYSLTR1, WTIP, XKR9, SCN3B, CNKSR3, XPNPEP3, PAAF1, OPA3, ZNF396, ODF2L, ZNF765, TBC1D32, ZNF835, PSPN, LRRTM4, MORC4, C17orf75, CNR2,
ZNF519, C2CD3, DCDC1, HAP1, LINC02210, WDPCP, AGO3, NOS1, CROCCP3, SLC36A2, ZNF667, ZNF677, LRMDA, BNIP3P28, DRC8, RP11-124D2.7, NKAP, ZNF8, ARL10, DHODH, ABHD18, MYLK3, MS4A10, SLC24A4, ORAI2,
FRK, GTF2IP7, ZNF549, FAM153B, ZFP14, INO80C, LRTOMT, SNX29P2, ZNF321P, RP11-58E21.1, ATP10B, ZNF430, KIF6, RP11-308D16.2, TSPAN10, MTRFR, THAP6, ZNF568, OPRD1, RILPL1, IGHVII-30-43, CFAP92, ZNF726, DDX25, SMIM31,
DPY19L2P2, SCAND2P, TCAF2, CFAP221, CLN5, MSANTD1, CATSPERG, LYRM4, INPP5B, NOPCHAP1, CACNB4, MIPOL1, ZNF385C, LAIR1, KCNA7, C4BPB, FTO, INTU, CYB5R4, GPALPP1, CRX, CCR4, ASTN2, SLC16A10, RP11-339B9.1,
MEIOC, CCL16, CA14, HEMK1, GRAMD4P3, HIF3A, AGBL4, ZNF225, DLEU1, RP11-15G8.1, ZNF546, ORC4, RP11-153M7.3, PCDHA4, TYW5, HTN1, RPAP2, RFTN2, LRRC2, COL28A1, NPHP1, RP11-10O17.1, PIGP, MAPKAPK5, CDKL5,
XKR4, CLNK, FAAP24, UNC80, CCNB3P1, SLC9A4, RP11-286N22.8, NPAP1, CCDC38, ZNF670-ZNF695, LILRA5, EFHC1, CDH7, SCLY, ATP6V0A2, TMEM266, DNAI4, HSD17B2, ZNF583, OR7E94P, LRRC36, LRRC74B, MAS1, CTCFL, ATCAY,
KCTD19, DUSP28, WHAMM, LRCH3, CFAP69, LRIG2, DNAH9, AC025335.1, TBC1D8B, PRDM7, STK33, ONECUT3, ZNF470, HERC2P8, PLA2G4C, ZNF566, SLC5A5, ZNF440, TMEM45A, CA5B, CFLAR, ZNF471, C12orf76, MTCO1P25, GADL1
